Cytochrome P450 reductase (P450)
Therapeutic Target Database, discontinued target

Gene: POR
Synonyms: P450R; NADPH--cytochrome P450 reductase; CYPOR; CPR
Class: NADH/NADPH oxidoreductase
EC number: EC 1.6.2.4
Function: This enzyme is required for electron transfer from NADP to cytochrome P450 in microsomes. It can also provide electron transfer to heme oxygenase and cytochrome B5.

Drugs by highest clinical status
Discontinued in Phase 2: VTP-201227 (inhibitor)
Terminated: DuP-983 (modulator); DuP-630 (modulator)
